S100B (Homo sapiens): relations recorded in curated interaction databases

S100B interacts with A2M (IntAct) [PMID 32814053]; ADTRP (IntAct/BioGRID) [PMID 21516116]; AGAP3 (BioGRID) [PMID 33961781]; AGER (IntAct/BioGRID/HPRD) [PMID 10399917, 17660747, 17726019, 21693575]; AGTRAP (IntAct/BioGRID) [PMID 26871637]; AHCTF1 (BioGRID) [PMID 33961781]; AHNAK (BioGRID/HPRD) [PMID 11312263]; ALAS1 (BioGRID) [PMID 33961781]; ANXA6 (BioGRID/HPRD) [PMID 9883272]; APLP2 (IntAct) [PMID 32814053]; APOE (IntAct) [PMID 35914814]; APP (IntAct) [PMID 32814053]; ARHGAP21 (BioGRID) [PMID 33961781]; ARID3B (BioGRID) [PMID 33961781]; ASB6 (BioGRID) [PMID 33961781]; ATAD3A (BioGRID) [PMID 33961781]; ATAD3B (BioGRID) [PMID 33961781]; ATAD5 (BioGRID) [PMID 33961781]; BAG3 (BioGRID) [PMID 23824909]; BCL2L2 (IntAct/BioGRID) [PMID 27107012]; BCL2L2-PABPN1 (IntAct/BioGRID) [PMID 27107012]; BCL7A (BioGRID) [PMID 33961781]; BCL7B (BioGRID) [PMID 33961781]; BLMH (IntAct) [PMID 32814053]; C18orf21 (BioGRID) [PMID 33961781].
S100B interacts with CACYBP (HPRD) [PMID 12042313]; CALM1 (BioGRID) [PMID 15840729]; CALM2 (BioGRID) [PMID 15840729]; CALM3 (BioGRID) [PMID 15840729]; CAMK2A (IntAct) [PMID 32814053]; CANX (IntAct) [PMID 32814053]; CAPZA1 (BIND/IntAct/BioGRID) [PMID 8794737, 12470955, 12480931, 31837246]; CCDC102A (BioGRID) [PMID 33961781]; CCDC106 (BioGRID) [PMID 33961781]; CCDC8 (BioGRID) [PMID 33961781]; CDC45 (BioGRID) [PMID 33961781]; CDK17 (BioGRID) [PMID 33961781]; CDK18 (BioGRID) [PMID 33961781]; CDKN2AIP (BioGRID) [PMID 33961781]; CEP112 (BioGRID) [PMID 33961781]; CEP20 (IntAct/BioGRID) [PMID 28765046, 31837246]; CEP43 (IntAct) [PMID 31837246]; CISD3 (BioGRID) [PMID 33961781]; CNTROB (BioGRID) [PMID 33961781]; COX6B1 (BioGRID) [PMID 33961781]; CPLANE1 (BioGRID) [PMID 33961781]; CPNE8 (IntAct) [PMID 32814053]; CRCT1 (IntAct) [PMID 32814053]; CSNK1D (IntAct) [PMID 32814053]; CT45A10 (IntAct) [PMID 21516116].
S100B interacts with CT45A5 (IntAct/BioGRID) [PMID 21516116]; CTU1 (BioGRID) [PMID 33961781]; DAB1 (IntAct) [PMID 32814053]; DCAF13 (BioGRID) [PMID 33961781]; DCAF4 (BioGRID) [PMID 30945288]; DCLRE1B (BioGRID) [PMID 33961781]; DES (HPRD) [PMID 10510252]; DNAJC30 (BioGRID) [PMID 21516116]; DYNC1I1 (IntAct) [PMID 32814053]; ERBB3 (IntAct) [PMID 32814053]; ERF (BioGRID) [PMID 33961781]; FBXO7 (BioGRID) [PMID 27503909]; FBXW5 (IntAct/BioGRID) [PMID 21516116]; FDXR (BioGRID) [PMID 33961781]; FGF2 (BioGRID) [PMID 21693575]; FGFR1 (BioGRID) [PMID 21693575]; FLYWCH2 (BioGRID) [PMID 33961781]; FOXO3 (BioGRID) [PMID 33961781]; FOXO4 (BioGRID) [PMID 33961781]; FYTTD1 (BioGRID) [PMID 33961781]; GFAP (HPRD) [PMID 10510252]; GFER (BioGRID) [PMID 33961781]; GTF2F1 (BioGRID) [PMID 33961781]; GUCY2D (HPRD) [PMID 15556616]; HEMK1 (BioGRID) [PMID 33961781].
S100B interacts with HIC2 (BioGRID) [PMID 33961781]; HMCES (BioGRID) [PMID 33961781]; HSPA1A (IntAct) [PMID 32814053]; IFNB1 (BioGRID) [PMID 35216109]; IL11 (BioGRID) [PMID 26726132, 34933172]; IMP4 (BioGRID) [PMID 21516116]; IMPA1 (BioGRID) [PMID 19593677]; INTS6 (BioGRID) [PMID 33961781]; IQGAP1 (BioGRID/HPRD) [PMID 12377780, 33961781]; IQGAP2 (BioGRID) [PMID 33961781]; JAK1 (BioGRID) [PMID 33961781]; KDM2B (BioGRID) [PMID 33961781]; KDM3B (BioGRID) [PMID 33961781]; LDAF1 (IntAct/BioGRID) [PMID 26871637]; LNX1 (IntAct/BioGRID) [PMID 32296183]; LRP1 (IntAct) [PMID 32814053]; LSM5 (IntAct/BioGRID) [PMID 28514442, 33961781]; MAL2 (IntAct/BioGRID) [PMID 26871637]; MAP3K4 (BioGRID) [PMID 33961781]; MAP7 (BioGRID) [PMID 33961781]; MAP7D3 (BioGRID) [PMID 33961781]; MAPKAPK2 (IntAct) [PMID 31837246]; MAPT (IntAct/BioGRID) [PMID 2833519, 11264299, 35063084]; MDM2 (IntAct/BioGRID) [PMID 17010455, 20591429]; MDM4 (IntAct/BioGRID) [PMID 17010455, 31837246].
S100B interacts with METTL18 (BioGRID) [PMID 33961781]; METTL25 (BioGRID) [PMID 33961781]; MLLT11 (IntAct/BioGRID) [PMID 28514442, 33961781]; MORC4 (BioGRID) [PMID 33961781]; MRPL30 (BioGRID) [PMID 33961781]; MTFR1 (BioGRID) [PMID 33961781]; MTMR12 (BioGRID) [PMID 33961781]; MYH9 (IntAct) [PMID 31837246]; MYO1E (BioGRID) [PMID 33961781]; NBL1 (IntAct) [PMID 32814053]; NDRG1 (BioGRID/HPRD) [PMID 12493777]; NEDD8 (IntAct) [PMID 32814053]; NHSL1 (BioGRID) [PMID 33961781]; NKAPD1 (IntAct/BioGRID) [PMID 21516116]; NOC4L (BioGRID) [PMID 33961781]; NOP14 (BioGRID) [PMID 33961781]; NR2C2 (BioGRID) [PMID 33961781]; NRIP1 (BioGRID) [PMID 33961781]; NSUN2 (BioGRID) [PMID 33961781]; OFD1 (BioGRID) [PMID 33961781]; ORC2 (BioGRID) [PMID 33961781]; ORC6 (BioGRID) [PMID 33961781]; PEAK1 (BioGRID) [PMID 33961781]; PGM1 (BioGRID/HPRD) [PMID 8894274]; PHF8 (BioGRID) [PMID 33961781].
S100B interacts with PIF1 (BioGRID) [PMID 33961781]; PIMREG (BioGRID) [PMID 33961781]; PLCD3 (BioGRID) [PMID 33961781]; PLEKHG3 (BioGRID) [PMID 33961781]; PML (BioGRID) [PMID 33961781]; POLD1 (BioGRID) [PMID 33961781]; POLDIP3 (BioGRID) [PMID 33961781]; POLR3GL (BioGRID) [PMID 33961781]; PPFIBP1 (BioGRID) [PMID 33961781]; PPP1CA (IntAct) [PMID 32814053]; PPP1R13L (BioGRID) [PMID 33961781]; PRIM1 (BioGRID) [PMID 33961781]; PRIM2 (BioGRID) [PMID 33961781]; PRKACA (IntAct) [PMID 32814053]; PUS7 (BioGRID) [PMID 33961781]; RAB11FIP1 (BioGRID) [PMID 33961781]; RABAC1 (IntAct/BioGRID) [PMID 26871637]; RAC1 (IntAct) [PMID 32814053]; RAVER1 (BioGRID) [PMID 33961781]; RCOR2 (BioGRID) [PMID 33961781]; RESF1 (BioGRID) [PMID 33961781]; REXO5 (BioGRID) [PMID 33961781]; RICTOR (BioGRID) [PMID 33961781]; RPL23 (BioGRID) [PMID 33961781]; RPN2 (BioGRID) [PMID 36168628].
S100B interacts with RPS6KA1 (IntAct) [PMID 31837246]; S100A1 (BIND/IntAct/BioGRID/HPRD) [PMID 9925766, 10913138, 16189514, 21516116, 25416956, 26264872 and 5 more]; S100A11 (BIND/IntAct/BioGRID/HPRD) [PMID 10913138]; S100A2 (IntAct/BioGRID) [PMID 25416956, 26871637, 32296183]; S100A4 (IntAct/BioGRID) [PMID 21516116, 25416956, 26496610, 32296183]; S100A6 (BIND/IntAct/BioGRID/HPRD) [PMID 9925766, 10913138, 29997244]; S100A9 (IntAct/BioGRID) [PMID 32296183]; S100P (IntAct/BioGRID) [PMID 25416956, 26496610, 32296183]; S100Z (IntAct/BioGRID) [PMID 32296183]; SALL1 (BioGRID) [PMID 33961781]; SALL2 (BioGRID) [PMID 33961781]; SALL3 (BioGRID) [PMID 33961781]; SCML2 (BioGRID) [PMID 33961781]; SDCBP (IntAct/BioGRID) [PMID 32296183]; SENP2 (BioGRID) [PMID 33961781]; SENP5 (BioGRID) [PMID 33961781]; SEPTIN8 (IntAct) [PMID 32814053]; SGO2 (BioGRID) [PMID 33961781]; SLC8A1 (IntAct) [PMID 31837246]; SLF2 (BioGRID) [PMID 33961781]; SLX9 (BioGRID) [PMID 33961781]; SOCS1 (BioGRID) [PMID 29991678]; SPG21 (IntAct/BioGRID) [PMID 25416956, 31515488, 32296183]; SRC (BioGRID) [PMID 19147496]; STK38 (BioGRID/HPRD) [PMID 9774336].
S100B interacts with SUGT1 (HPRD) [PMID 12746458]; SYDE2 (BioGRID) [PMID 33961781]; TERF2 (BioGRID) [PMID 33961781]; TIGD4 (BioGRID) [PMID 33961781]; TMEM239 (IntAct/BioGRID) [PMID 26871637]; TNIP1 (HPRD) [PMID 9923610]; TNKS1BP1 (BioGRID) [PMID 33961781]; TP53 (BIND/IntAct/BioGRID/HPRD) [PMID 11527429, 15178678, 17010455, 20591429, 31837246]; TRAF6 (IntAct) [PMID 32814053]; TRPM4 (IntAct) [PMID 31837246]; TTC28 (BioGRID) [PMID 33961781]; TTF2 (BioGRID) [PMID 33961781]; TXNIP (BioGRID) [PMID 33961781]; UBE3B (BioGRID) [PMID 33961781]; UNG (IntAct) [PMID 32814053]; UTP11 (BioGRID) [PMID 33961781]; UTP14A (BioGRID) [PMID 33961781]; VAV1 (BioGRID) [PMID 10394361]; XRCC3 (BioGRID) [PMID 33961781]; ZBED1 (BioGRID) [PMID 33961781]; ZBTB10 (BioGRID) [PMID 33961781]; ZBTB21 (BioGRID) [PMID 33961781]; ZBTB4 (BioGRID) [PMID 33961781]; ZBTB5 (BioGRID) [PMID 33961781]; ZC3HC1 (BioGRID) [PMID 33961781].
S100B interacts with ZNF136 (BioGRID) [PMID 33961781]; ZNF3 (BioGRID) [PMID 33961781]; ZNF451 (BioGRID) [PMID 33961781]; ZNF507 (BioGRID) [PMID 33961781]; ZNF516 (BioGRID) [PMID 33961781]; ZNF536 (BioGRID) [PMID 33961781]; ZNF709 (BioGRID) [PMID 33961781]; ZNF714 (BioGRID) [PMID 33961781]; ZNF764 (BioGRID) [PMID 33961781].